# RAB11FIP4

Organism: Homo sapiens
Source: Harmonizome dataset Pathway Commons Protein-Protein Interactions
Set type: interacting protein
Association: protein-protein associations from low-throughput or high-throughput protein-protein interaction data
Measurement: association by data aggregation

RAB11 family interacting protein 4 (class II). Proteins of the large Rab GTPase family (see RAB1A; MIM 179508) have regulatory roles in the formation, targeting, and fusion of intracellular transport vesicles. RAB11FIP4 is one of many proteins that interact with and regulate Rab GTPases (Hales et al., 2001 [PubMed 11495908]).[supplied by OMIM, Apr 2008] (NCBI Entrez Gene Database, 84440)

Genes (10):
GFI1B TSG101 UBC RAB11FIP3 RAB11FIP5 RAB11FIP2 RACGAP1 ECPAS RAB11A ARF6

Link: http://www.ncbi.nlm.nih.gov/gene/84440
